Organism: Mus musculus
Source: miEAA, miRTarBase mature

microRNAs (1):
- mmu-miR-34b-5p

microRNA set: Lmnb2
